Organism: Homo sapiens
Source: ChEA3, Enrichr query co-occurrence library
Content: the 300 genes that most often appear with the factor in gene lists submitted for enrichment analysis

Co-occurring genes (299):
MYOD1, MYBPH, TNNI1, ACTC1, CHRNA1, CDKN1A, TNNT2, MYH3, ACTA1, MYF6, MYL1, CACNA1S, FOS, ANKRD1, TINAGL1, DES, EGR1, BHLHE40, RRAD, CASQ2, TNNT1, MYH8, ATF3, GADD45A, MYL4,
MYC, TNNC2, CSRP3, ACTN2, RUNX1, NCOA3, DUSP29, HOOK2, MYL11, TNNT3, PTP4A3, COL1A1, MYH7, TNNI3, CACNG1, DLEC1, TNNI2, RYR1, SERPINB8, XIRP1, ANKRD2, CHRND, TTN, COL3A1, BTG2,
EGR2, NEB, IGF2, NR5A1, KHSRP, KLHL40, MEF2C, JUNB, DDR2, JUN, ACTA2, KLHL41, TUBB6, NR4A1, MYL2, HSPB1, CKM, LGALS3, FN1, GADD45G, MYOZ2, MB, PITX2, KLF4, HSPB8,
FMO4, CSTB, ATP2A1, IGFBP5, H19, S100A4, CCN1, ARPP21, RXRG, NOL6, TRIM63, CHRNB1, PLPPR3, FMOD, STAT1, CXXC1, MYF5, CCN2, CPA4, MYL3, MRTFA, S100A8, COL1A2, ANK1, OBSCN,
FLNC, CAV3, LDB3, ADORA1, CHRNG, CEBPB, PPARG, PGAM2, MYOM2, VGLL2, SYNPO2L, ESR1, IRS1, CXCL10, SMPX, TEAD4, FHL2, TGFB2, GATA3, AURKB, DDIT4, G0S2, CACNA1A, MYOM3, NPPC,
POSTN, ID3, HSPB7, CASQ1, CEBPA, GATD3, KLF5, SOCS3, THBS1, TIMP1, MYOM1, KLHL30, COX6A2, LUM, C1QTNF3, CFD, IGF1, COL6A3, DNPEP, DDIT4L, NCAM1, KRT18, MYOT, HHAT, CA3,
APOE, ELF3, DPT, TCAP, RARA, NR5A2, RGS18, PPP1R27, NR4A3, IRF8, PRKAG3, FZD9, MYH2, PRRX1, MYBPC1, SPARC, PPFIA4, MYMK, S100A9, CDH15, MSC, ATP1A2, APOBEC2, TNC, SMAD3,
OSER1, DUSP13B, PGF, FST, BCL6, DUSP12, CXCR4, HJV, FABP3, CRYAB, MYB, MUSK, PDLIM3, MMP2, SIX1, NFIL3, SERPINE1, GPC1, SFRP2, SMYD1, IGFBP3, HMGA1, COL5A2, PRNP, MYLK2,
LMOD2, SERPINH1, CSRP1, LGMN, CD44, PTGS2, NR4A2, RGS16, COL5A1, MGP, CEBPD, POLR2D, ITM2C, PYGM, SREBF1, ADIPOQ, PROX1, C1QB, LGALS12, LAPTM5, IGFBP2, PHLDA3, LMCD1, SLN, CFH,
SGK1, RBM24, NR2F1, CDH19, CCND1, NNAT, MAFB, VSIG2, PKN1, ENO3, EGLN3, VEGFA, OLFML2B, VIM, RUNX2, TGIF1, MYOC, ID2, DLK1, PPP1R3C, ESRRG, FOSB, BGN, SOAT2, PKP1,
LMO2, ACHE, AMPD3, FCER1G, PENK, FBF1, LPL, NR1D1, PTPRC, LMNA, LOXL2, EBF1, GLI2, INSM1, FOXA2, TRIM54, AGXT, MYH1, COL15A1, MELTF, STAC3, UNC45B, HSPB3, SRL, EEF1A2,
NFE2L2, FOXC1, CXCL14, EN1, RGS2, SNAI1, PAX7, MYBPC2, ASB2, FOSL1, SPI1, FOXO1, ETS1, LRIG1, NHLH1, CXCL12, BTG1, ANXA1, CYP21A2, CD82, PXDN, COMP, NMRK2, MUSTN1

Transcription factor: MYOG (myogenin)
